Organism: Mus musculus (genes given as human orthologs)
Source: Harmonizome dataset ENCODE Histone Modification Site Profiles
Set type: histone modification site profile
Association: gene-histone modification site profile associations by modification of histone near gene in cell line
Measurement: histone DNA-binding by ChIP-seq

Genes (85):
- ACTR10 (actin related protein 10)
- AFAP1L2 (actin filament associated protein 1 like 2)
- AFG2B (AAA ATPase AFG2B)
- AIRN (antisense of IGF2R non-protein coding RNA)
- AKAP19 (A-kinase anchoring protein 19)
- ANAPC1 (anaphase promoting complex subunit 1)
- ANXA9 (annexin A9)
- ARMH3 (armadillo like helical domain containing 3)
- ATF7IP (activating transcription factor 7 interacting protein)
- ATOH7 (atonal bHLH transcription factor 7)
- ATP4A (ATPase H+/K+ transporting subunit alpha)
- ATXN7L2 (ataxin 7 like 2)
- B3GALT5 (beta-1,3-galactosyltransferase 5)
- B3GLCT (beta 3-glucosyltransferase)
- BMERB1 (bMERB domain containing 1)
- BRINP1 (BMP/retinoic acid inducible neural specific 1)
- CASC3 (CASC3 exon junction complex subunit)
- CD84 (CD84 molecule)
- CETN3 (centrin 3)
- CHFR (checkpoint with forkhead and ring finger domains)
- CLCN4 (Cl-/H+ antiporter 4)
- CMAHP (cytidine monophospho-N-acetylneuraminic acid hydroxylase, pseudogene)
- CSRP2 (cysteine and glycine rich protein 2)
- DAPK1 (death associated protein kinase 1)
- DDX46 (DEAD-box helicase 46)
- DUT (deoxyuridine triphosphatase)
- EIF3F (eukaryotic translation initiation factor 3 subunit F)
- ENSA (endosulfine alpha)
- EPM2A (EPM2A glucan phosphatase, laforin)
- ETNK2 (ethanolamine kinase 2)
- FAU (FAU ubiquitin like and ribosomal protein S30 fusion)
- FBXO38 (F-box protein 38)
- FYCO1 (FYVE and coiled-coil domain autophagy adaptor 1)
- GBP3 (guanylate binding protein 3)
- GUCA1B (guanylate cyclase activator 1B)
- H2AX (H2A.X variant histone)
- HCFC2 (host cell factor C2)
- HIPK1 (homeodomain interacting protein kinase 1)
- IFT88 (intraflagellar transport 88)
- IL3RA (interleukin 3 receptor subunit alpha)
- KCNQ1OT1 (KCNQ1 opposite strand/antisense transcript 1)
- KLRB1 (killer cell lectin like receptor B1)
- MAEA (macrophage erythroblast attacher, E3 ubiquitin ligase)
- MAML2 (mastermind like transcriptional coactivator 2)
- MCTS2 (MCTS family member 2)
- MIIP (migration and invasion inhibitory protein)
- MROH2A (maestro heat like repeat family member 2A)
- MRPL49 (mitochondrial ribosomal protein L49)
- MS4A8 (membrane spanning 4-domains A8)
- MTERF1 (mitochondrial transcription termination factor 1)
- NAP1L5 (nucleosome assembly protein 1 like 5)
- NAT8B (N-acetyltransferase 8B (putative, gene/pseudogene))
- NNAT (neuronatin)
- OASL (2'-5'-oligoadenylate synthetase like)
- OR10H3 (olfactory receptor family 10 subfamily H member 3)
- OR4L1 (olfactory receptor family 4 subfamily L member 1)
- ORC2 (origin recognition complex subunit 2)
- PALM2AKAP2 (PALM2 and AKAP2 fusion)
- PCDHA8 (protocadherin alpha 8)
- PLAGL1 (PLAG1 like zinc finger 1)
- PRAMEF8 (PRAME family member 8)
- PRLHR (prolactin releasing hormone receptor)
- PRPF39 (pre-mRNA processing factor 39)
- PSMD2 (proteasome 26S subunit ubiquitin receptor, non-ATPase 2)
- PSMG4 (proteasome assembly chaperone 4)
- PTPN1 (protein tyrosine phosphatase non-receptor type 1)
- PXT1 (peroxisomal testis enriched protein 1)
- RPL39L (ribosomal protein L39 like)
- RRN3 (RNA polymerase I transcription factor RRN3)
- SAC3D1 (SAC3 domain containing 1)
- SELENOI (selenoprotein I)
- SHROOM1 (shroom family member 1)
- SLC22A16 (solute carrier family 22 member 16)
- SLC39A12 (solute carrier family 39 member 12)
- SNTA1 (syntrophin alpha 1)
- SP110 (SP110 nuclear body protein)
- SPMAP2L (sperm microtubule associated protein 2 like)
- SYCE3 (synaptonemal complex central element protein 3)
- TAAR8 (trace amine associated receptor 8)
- TAF15 (TATA-box binding protein associated factor 15)
- TTLL4 (tubulin tyrosine ligase like 4)
- TWIST2 (twist family bHLH transcription factor 2)
- ZNF253 (zinc finger protein 253)
- ZNF629 (zinc finger protein 629)
- ZNF91 (zinc finger protein 91)

Gene list: H3K9me3_ES-E14_mm9_1
